# Ovarian neoplasms

Organism: Homo sapiens
Source: miEAA, MNDR precursor

microRNAs (186):
hsa-mir-622 hsa-mir-125b-1 hsa-mir-146a hsa-mir-27a hsa-mir-30e hsa-mir-545 hsa-mir-187 hsa-mir-502 hsa-mir-1287 hsa-mir-204 hsa-mir-449a hsa-mir-25 hsa-mir-125b-2 hsa-mir-194-2 hsa-mir-200c hsa-mir-1180 hsa-mir-409 hsa-mir-373 hsa-mir-199a-2 hsa-mir-19b-1 hsa-mir-215 hsa-mir-224 hsa-mir-625 hsa-mir-218-1 hsa-mir-205
hsa-mir-29b-1 hsa-mir-375 hsa-mir-214 hsa-mir-193b hsa-mir-600 hsa-mir-106b hsa-mir-153-2 hsa-mir-619 hsa-mir-128-2 hsa-mir-339 hsa-mir-200b hsa-mir-20b hsa-mir-582 hsa-let-7a-1 hsa-mir-627 hsa-mir-103a-2 hsa-mir-194-1 hsa-mir-100 hsa-mir-7-2 hsa-mir-34c hsa-mir-128-1 hsa-mir-138-2 hsa-mir-320a hsa-mir-498 hsa-let-7f-1
hsa-mir-506 hsa-let-7d hsa-let-7a-2 hsa-mir-16-1 hsa-mir-16-2 hsa-mir-494 hsa-mir-107 hsa-mir-193a hsa-mir-642a hsa-mir-142 hsa-mir-488 hsa-mir-200a hsa-mir-499a hsa-mir-124-1 hsa-mir-935 hsa-let-7g hsa-mir-451a hsa-mir-589 hsa-mir-30a hsa-mir-532 hsa-mir-591 hsa-mir-296 hsa-let-7i hsa-mir-300 hsa-mir-516b-1
hsa-mir-203a hsa-mir-138-1 hsa-mir-152 hsa-mir-376c hsa-mir-19a hsa-mir-1247 hsa-mir-185 hsa-mir-516a-2 hsa-mir-519d hsa-mir-195 hsa-mir-629 hsa-mir-182 hsa-mir-654 hsa-mir-92a-2 hsa-mir-1281 hsa-mir-335 hsa-mir-125a hsa-mir-511 hsa-mir-9-1 hsa-mir-133a-1 hsa-mir-516a-1 hsa-mir-518b hsa-mir-26a-1 hsa-mir-29a hsa-mir-30c-1
hsa-let-7c hsa-mir-29b-2 hsa-mir-106a hsa-mir-126 hsa-mir-10b hsa-mir-449b hsa-mir-1202 hsa-mir-34a hsa-mir-637 hsa-mir-101-1 hsa-mir-199a-1 hsa-mir-655 hsa-mir-153-1 hsa-mir-424 hsa-mir-429 hsa-let-7b hsa-mir-367 hsa-mir-210 hsa-mir-30c-2 hsa-mir-31 hsa-mir-383 hsa-let-7a-3 hsa-mir-611 hsa-mir-17 hsa-mir-206
hsa-mir-508 hsa-mir-22 hsa-mir-183 hsa-mir-92a-1 hsa-mir-497 hsa-mir-18a hsa-mir-222 hsa-mir-302b hsa-mir-324 hsa-mir-663a hsa-mir-145 hsa-mir-130a hsa-mir-150 hsa-mir-542 hsa-let-7e hsa-mir-302a hsa-mir-133a-2 hsa-mir-151a hsa-mir-21 hsa-mir-34b hsa-mir-135b hsa-mir-769 hsa-mir-30d hsa-mir-30b hsa-mir-181d
hsa-mir-191 hsa-mir-129-1 hsa-mir-515-1 hsa-mir-155 hsa-mir-23b hsa-mir-1236 hsa-mir-127 hsa-mir-370 hsa-mir-338 hsa-mir-572 hsa-let-7f-2 hsa-mir-647 hsa-mir-101-2 hsa-mir-1299 hsa-mir-99b hsa-mir-199b hsa-mir-605 hsa-mir-221 hsa-mir-132 hsa-mir-486-1 hsa-mir-93 hsa-mir-140 hsa-mir-302c hsa-mir-20a hsa-mir-485
hsa-mir-141 hsa-mir-433 hsa-mir-302d hsa-mir-1207 hsa-mir-23a hsa-mir-487b hsa-mir-1-1 hsa-mir-146b hsa-mir-192 hsa-mir-105-1 hsa-mir-641
